developmental and epileptic encephalopathy, 52
Homo sapiens, GenCC gene-disease validity submissions

Identifier: MONDO:0033361

Genes (1):
- SCN1B (sodium voltage-gated channel beta subunit 1): strong (autosomal recessive, Labcorp Genetics (formerly Invitae)) PMID:19710327 PMID:23148524; definitive (autosomal recessive, G2P) PMID:19710327 PMID:23148524
